# regulation of substrate adhesion-dependent cell spreading

Organism: Dictyostelium discoideum
Source: Gene Ontology annotations
Aspect: biological process
Evidence codes: IEA electronic annotation; IMP mutant phenotype

Any process that modulates the frequency, rate or extent of substrate adhesion-dependent cell spreading.

Genes annotated directly (3):
- rapC (Ras GTPase): involved in, IEA
- rapB (Ras GTPase): involved in, IEA
- DDB_G0287845 (hypothetical protein): acts upstream of or within, IMP PMID:27512991

Further genes annotated to more specific terms (1):
- rapA (Ras GTPase)

Identifier: GO:1900024
Synonyms: regulation of cell spreading during cell substrate adhesion; regulation of substrate adhesion dependent cell spreading
Parent terms: is a regulation of cell-substrate adhesion
Regulates: regulates substrate adhesion-dependent cell spreading
Child terms with annotated genes: negative regulation of substrate adhesion-dependent cell spreading (1); positive regulation of substrate adhesion-dependent cell spreading (2)
